Organism: Homo sapiens
Source: miEAA, miRPathDB GO Molecular function mature

microRNAs (1):
hsa-miR-34a-5p

microRNA set: NAD-dependent histone deacetylase activity (H3-K9 specific)
